# PD233017

Organism: Homo sapiens
Source: Probes & Drugs

Targets (10):
- FBXO3 (F-box protein 3): biochemical pActivity 4.7
- LEF: biochemical pActivity 4.5
- KDM4E (lysine demethylase 4E): biochemical pActivity 4.5
- AMPC: biochemical pActivity 5.32
- HPGD (15-hydroxyprostaglandin dehydrogenase): biochemical pActivity 4.55
- NPC1 (NPC intracellular cholesterol transporter 1): biochemical pActivity 5.5
- RORC (RAR related orphan receptor C): biochemical pActivity 5.2
- RAB9A (RAB9A, member RAS oncogene family): biochemical pActivity 5.5
- ALDH1A1 (aldehyde dehydrogenase 1 family member A1): biochemical pActivity 4.5
- HSD17B10 (hydroxysteroid 17-beta dehydrogenase 10): biochemical pActivity 4.55
